GO term: cardiac left ventricle formation
Species: Homo sapiens
Database: Gene Ontology annotations
Description: The developmental process pertaining to the initial formation of a left cardiac ventricle from unspecified parts.
Identifier: GO:0003218
Parent terms: is a cardiac ventricle formation; part of cardiac left ventricle morphogenesis
Aspect: biological process
Evidence codes: IBA biological aspect of ancestor; IEA electronic annotation; IMP mutant phenotype; ISS sequence or structural similarity

Genes annotated directly (2):
- HAND1 (heart and neural crest derivatives expressed 1): involved in, IMP PMID:18276607
- TBX5 (T-box transcription factor 5): involved in, ISS; IBA; IEA
